Negative regulators of DDX58/IFIH1 signaling
Homo sapiens, Harmonizome dataset Reactome Pathways 2024

Link: https://reactome.org/PathwayBrowser/#/R-HSA-936440
Set type: pathway
Association: protein-pathway associations from curated pathways
Measurement: association by literature curation

Genes (35):
ATG12 ATG5 CYLD HERC5 IFIH1 IKBKE IRF3 ISG15 ITCH MAVS NLRC5 NLRX1 OTUD5 PCBP2 PIN1 RIGI RNF125 RNF135 RNF216 RPS27A TAX1BP1 TBK1 TNFAIP3 TRAF3 TRIM25
TRIM4 UBA52 UBA7 UBB UBC UBE2D1 UBE2D2 UBE2D3 UBE2K UBE2L6
